# NEK4 (NIMA related kinase 4)

Organism: Homo sapiens
Source: KEA3, The Kinase Library library
Content: substrates predicted from peptide-array kinase motifs

Predicted substrates (860):
MYH9, MAD1L1, DIP2C, FOXC2, KNOP1, TAOK2, RPL15, PPFIBP2, ARHGEF2, BDKRB2, CACNA1B, PHACTR4, PPFIBP1, PINK1, CLK4, LRCH1, BUD13, GMNN, ZDHHC8, RIN1, PRR5L, TOR1AIP1, KCNQ3, CDK11B, ARHGAP18,
CABLES1, NHERF1, PTPN23, ANKRD10, TRPV4, ASAP1, TUBA3C, PEAK1, MAST3, CASP8AP2, ZFYVE28, LUZP1, CTDSPL2, COPRS, KCTD10, SEC16A, LSM6, SACK1B, MYH4, GOLGA4, CYBA, MTSS1, CACNA2D4, GAK, MAP1A,
CAMK2A, NDE1, CASR, KIAA1217, RIPOR3, AURKB, CHAF1B, TRIP12, CDC42EP4, ADRA1D, PRKACG, FASN, PI4KA, POLR1G, KIAA1549L, CCT6A, COL17A1, MADD, BUD23, MICALL2, DOCK2, CNOT2, RRAS, ATP5F1A, CDC42BPB,
BORA, ABI1, ARPC4-TTLL3, SEC23A, LPP, TTN, HIF1A, MICALL1, MTCL2, PNP, PUM2, SARM1, CARHSP1, AURKC, RIPK3, FCGR2A, PGM2, NUAK2, BLNK, EPS15L1, PAK1, AP1M1, BANK1, SRCAP, NOB1,
HSPB1, MTUS1, STK24, BORCS6, CAPN13, MYO1G, LYST, CGN, TTF1, DENND3, INPPL1, DENND2C, SCYL1, PTP4A1, ACTA2, PCBP2, BRD2, PPP1R11, PHIP, MARCHF7, DIDO1, ATP8B1, EP400, STK3, MED29,
NFIC, E2F1, CFAP45, SYNM, CLASP2, HNRNPA1, MASTL, ADAR, TAMALIN, EIF1, NOP2, HASPIN, TUBA3E, CHEK2, CDC42EP1, CDK11A, SLC12A7, PLEKHA7, MIGA2, IRS4, CIC, GPRIN1, BLTP3A, EXOC3L4, SSH2,
ZC3H13, TP53, ARHGAP35, POF1B, SHROOM3, ARPP21, ALYREF, PRKACB, RBL2, NR2F6, CDK13, SEPTIN5, PPP2R5C, NUP93, SUN1, PHLPP1, VCL, PPP1R14D, UBXN1, CYP2E1, CLCN1, CCNL1, MOB1B, HAUS8, ADAM10,
UTP15, CCNF, RASGRP3, ZNF687, HCN1, TMEM169, WDR11, RAPGEF6, CDR2L, PRKD1, RASSF8, FOXO4, GPATCH8, MOB1A, SCAPER, FANCA, CAMK2D, DCLK2, DLG1, USP43, FXN, IVNS1ABP, KHDRBS1, RAD54L, CDKN2A,
SETX, ANKRD33B, HAGH, HSD17B4, SIK2, USP9X, FXYD1, AHNAK, CYTH2, HSP90B1, SORBS2, RING1, PIP4K2A, KCNK3, LRRC8D, EEF1G, NR1I2, CEP43, RAD9A, ZFP36L2, CRIP1, MICAL3, DGAT1, MTMR10, CYP4F3,
TGFBR1, SLC49A4, CTNND1, KIAA1143, BIN1, OGFR, SMCR8, XRCC4, TUBA1B, TVP23B, PRC1, NR1I3, KCNJ12, BRAF, FMNL2, DDX3X, P4HA1, PRKAA2, LIX1L, KRIT1, FPR1, BUB1B, PLD2, OSBPL10, TNFAIP3,
MYH13, CAMK2B, TRIM24, OBSCN, TNNI3, ATP11A, DAXX, MBTD1, NAV1, CDAN1, VDAC3, VRK1, LUC7L2, AGMO, ADRA1A, TRPV6, ANLN, RAPH1, FTSJ1, GIGYF1, ARMC1, TERF2IP, LDB1, MYBPC2, CASS4,
DDX56, PARK7, PRRC2C, PKP2, KIF14, ILK, UNG, PLCH2, PUM1, FRYL, KCNQ2, HNRNPA1L2, RSRC2, MMGT1, FHDC1, EZHIP, MTCL1, FOXG1, DVL3, EXPH5, NHSL1, CASKIN2, SIT1, MKNK2, MAGED2,
MYO18A, EYA3, SLC6A3, PARVB, RCC2, ELF1, ANK3, ARHGAP45, PA2G4, ATXN2L, ATF2, MACF1, ATG4B, UBASH3B, MAST4, TRA2B, LIMS1, SOX7, NDRG2, WDHD1, CAPZB, NOX5, EXOC2, EZR, KPNA6,
DUT, KCNJ1, FRK, ATM, LLGL1, ILF3, NHSL3, COQ7, RPL4, PPP1R12A, TCF20, MYH3, GEMIN5, CORO1A, LRRFIP1, SYNPO2, PRKG1, STK11, GANAB, MAP3K20, KCNA5, BTK, VCP, ZNF638, TTBK1,
KCNK12, INF2, RASGRF2, NF1, CDCA3, PRDM2, TUBA1C, PACSIN2, PKP1, RAB27B, EIF4EBP1, CLMP, RBM15, APTX, TRIM28, CREBBP, SFRP4, MOB3A, DNPH1, CLASRP, KIAA1671, ABI2, EHD4, EIF2AK2, GNA15,
TSTD1, CLK1, DMXL1, TYRO3, LMNA, DENND4B, DSG2, DOCK5, LLGL2, SH2D4B, ZCCHC17, SORBS1, CASK, PIK3R1, TBC1D5, LATS1, EVA1B, DES, ZKSCAN1, TBC1D1, MYH6, SLC18A2, OSBPL9, SF3B1, DENND1A,
VDAC1, ACAP1, DIP2B, PTGDR2, GLO1, PUS7, BTG1, INSR, PIGB, COBL, ADGRL1, DAPK3, RALY, GIPC1, SOCS6, SLC1A3, RACK1, PARP10, FBXW7, TIRAP, ATOX1, PDCD10, AFAP1, FAM117B, KCNQ1,
SACK1H, NR3C1, RUNX2, MYCT1, AGTR1, MYOD1, CLCN7, GPR149, MPP2, SETD1A, REPS1, KCNAB2, SKP2, DMWD, TUBB1, STK38, RPL5, TACC3, PRPF31, ECE1, PLP1, PALM2AKAP2, ARHGAP25, TGM3, ORAI1,
PLXNB1, SBF1, LGALSL, ARF1, TANC2, MYO3A, PLEKHA5, CDCA2, ORC1, PLPP2, PLEKHN1, CTPS1, ZNF57, ARF3, SPTBN1, PPIP5K1, CSNK2B, CCT8, NPR1, FOXJ3, MAP3K5, STK4, ACTG1, SRRM2, JPH1,
PHLDB2, TRIO, NEDD1, FERMT3, PPM1K, LIMCH1, SH3TC2, PHLDB1, MSN, MDC1, LPAR1, MYH7, CDC14A, CHUK, AEBP2, PHF3, GABBR1, RPL18, ADRB2, EHD2, SLK, RHBDF2, CEP72, MAPRE2, TRPM8,
TARDBP, AIP, OSBPL6, HNRNPL, MAP4K2, CAMSAP2, FAM53B, VDR, EIF5AL1, TCOF1, STK38L, STK10, BLM, MAFG, TJP1, NUMB, TNIK, TMEM119, PIK3R4, PPP1R12C, CEP135, CEP55, GPR39, ACTC1, RASAL3,
CLSPN, KAT7, ARHGAP17, NF2, PDX1, MAP7D3, CAMLG, MSH6, KIF20A, ARHGEF3, SYK, KCNJ5, RHPN2, TANC1, KCNQ4, MEPCE, EEF2K, PFKFB2, PTP4A2, DOCK7, MAP3K11, BCAR3, DGKD, LPIN2, RICTOR,
ISCA2, ARHGEF11, CARMIL2, SLC45A4, PIP5K1C, DAB2IP, GPR37, ACTB, KLHDC4, ACLY, CENPT, GIT2, ANAPC1, SYDE1, RUNX3, TMEM201, RASA1, PRKAA1, SLC31A1, TTC7A, SLC35F6, HSPB8, NUCKS1, OBI1, CD7,
PEG3, EFNB1, ATAD2B, CYFIP1, FSCN1, SLC12A8, ARPC4, WDR20, UBAP1, NUMA1, SHTN1, EEF1A1, PDE3A, CRTC3, RACGAP1, PLEK, USE1, EIF4EBP2, FRMD4B, MLPH, MAPKAPK2, CD5, EPS8, GPX1, NES,
IL2RA, TPX2, ASPSCR1, CNOT12, PLEC, ANKHD1, TNS3, RPP38, CLK2, JAK1, RPS6, EHMT2, PTPN6, EIF4G1, CENPC, TP53BP1, STYX, SLC12A3, MDM4, NDEL1, MIEF1, SHB, SIK3, ERBIN, CRIP2,
MSL3, RRP1B, VPS37B, MAP4K1, IL16, DOCK10, SCN1A, AKAP5, NPM1, YJU2B, RET, MTSS2, RGCC, PURA, CASP3, CTNNB1, TRIM29, PPP2R5D, SBF2, PARVA, SHC1, PPP1R13L, DENND1B, ITCH, IFI16,
RAD17, HECW1, PTPN13, PKP3, ADCY5, SH3RF2, SLC30A1, USP24, NSD1, BAP1, RNF181, JUP, PYM1, PASK, CHCHD3, TAOK1, NCF4, NUSAP1, ANXA1, TRAF7, BUB1, SLC5A6, SBNO1, CHTF18, MLC1,
USP54, UTP25, AKAP12, GIPC3, MKI67, EGFR, LRBA, MYO10, LARP1, ERBB2, MYL9, DLG4, PITPNA, PDLIM5, PELP1, CEACAM1, SYT6, PHKG2, PRLR, VDAC2, ITSN2, DGKG, TUBA1A, PLD1, RAB44,
MDH2, POLDIP2, STRN3, AATF, EEF1A2, LIMK2, MIDEAS, SAMD14, ANO6, SLC6A8, ADCY2, SENP3, CCDC85C, EPS8L1, COBLL1, DNAJB1, RFX7, DNM1L, VAC14, NCAPD3, MCTS1, RAF1, RAB27A, TNS2, HS1BP3,
LARS1, CAPN1, ACTG2, LMNB2, SRGAP2, EPS8L2, CNTROB, LTB4R, SPECC1, PRKDC, CYTH3, ARHGAP39, CNN1, RIF1, TNNT2, EIF5A, RGL2, NAV2, FNBP1, ABCA8, AFDN, SIPA1L3, HNRNPA3, KCNQ5, HNF4A,
NUP153, RGS13, S1PR1, GMPR2, POLDIP3, ECT2, ADGRE5, RDX, TUBA3D, PAK6, ARAP3, LDHA, TXLNA, MAP3K3, DSP, DIP2A, ARVCF, PALS1, RALGAPA2, CASKIN1, MC1R, SASH1, SH3BP1, LPAR2, TENT5D,
ACIN1, DDX17, IRAK1, KIF4A, GSDME, PELI1, CHL1, AKAP13, PRPF8, PELI2, AP1M2, CMKLR1, PFKP, PDE4DIP, NOL8, SFPQ, RPS28, DAPP1, MRE11, PRAG1, ARHGEF17, MYH1, PLA2G4A, TERF1, BAIAP2L1,
INCENP, CARD9, SH3PXD2A, INSIG1, MSX2, EIF1B, KIF13A, ACTA1, BICD2, MYO9B, SUPT16H, MAP3K7, PTTG1, ATIC, ABI3, PHF1, KTN1, AKNA, TAF2, CDT1, CSNK1D, CCDC88A, PDXDC1, PRKACA, RASGRP1,
SLC44A2, FHOD1, BRAT1, LRRC8A, FGD3, CCT3, SAC3D1, RAI14, EFNB2, KRT18, NFE2L2, LRCH2, ZFHX4, MYBPH, GCLM, KIF13B, GSK3A, NUMBL, NCKAP1L, FOXO1, JPH2, HDAC4, TRIR, ITGB4, ARF4,
MAST2, LRRK2, STK26, TKT, MYH2, EPRS1, DTNA, HOXA9, MYH8, MAP7D1
